GO term: phosphoglucomutase activity
Species: Bos taurus
Database: Gene Ontology annotations
Description: Catalysis of the reaction: alpha-D-glucose 1-phosphate = alpha-D-glucose 6-phosphate.
Identifier: GO:0004614
Parent terms: is a intramolecular phosphotransferase activity
Aspect: molecular function
Evidence codes: IBA biological aspect of ancestor; IEA electronic annotation; ISS sequence or structural similarity

Genes annotated directly (4):
- PGM5 (phosphoglucomutase 5): enables, IEA
- PGM2 (phosphoglucomutase 2): enables, IEA
- PGM1 (phosphoglucomutase 1): enables, IEA; ISS; IBA
- PGM2L1 (phosphoglucomutase 2 like 1): enables, IEA
